Organism: Canis lupus familiaris
Source: Gene Ontology annotations
Aspect: biological process
Evidence codes: IBA biological aspect of ancestor; IEA electronic annotation

Genes annotated directly (3):
- PLD2 (phospholipase D2): involved in, IBA; IEA
- WDR44 (WD repeat domain 44): involved in, IBA; IEA
- PLD1 (phospholipase D1): involved in, IBA; IEA

Genes annotated directly: involved in, IEA (4):
LRRK2, RAB11A, RAB11FIP3, RAB25

Further genes annotated to more specific terms (203):
BET1L, ANKRD27, LOC489080, GPR151, RDX, ACTN2, CHMP2A, A0A8I3NAH0, VAC14, SCAMP5, PRKN, SNCA, CACNA1I, LYPLAL1, ZP3, ATAD1, UNC119, ARHGDIA, FBXL20, CLU, CPLX2, PLCG2, FES, PSEN1, MAP2K1,
ANKRD13D, CCR7, MC5R, CBARP, RIMS1, STX18, SFRP4, NLGN1, WDR54, BICD1, DKK1, CHMP3, RPH3AL, CPLX4, WNT3A, EZR, SMAP1, VAMP4, SNX4, NCDN, CD177, OPHN1, GAS1, IQSEC2, FBXO45,
MAP2K2, ANXA1, ANGPT1, YIPF5, RPH3A, PICK1, CNST, MICAL1, LAMP1, DNAJC5, RAB3D, A0A8I3S7N3, C2CD5, ANKRD13B, LRPAP1, RAB33B, CCDC32, SV2B, TSG101, C9orf72, SYT2, RALA, CADPS2, DOC2B, SYTL4,
NTF3, CSPG5, FERRY3, RAB9A, STAM, DRD4, RIMS3, SPHK1, PRKAR1B, SDC4, SEPTIN1, GREM1, ANXA13, ARC, STX4, CLN3, SYT7, SYT11, SNAPIN, RINT1, SV2C, FGB, SYT8, VTN, AAK1,
TAMALIN, SYT10, DTNBP1, SYK, SYT6, CPLX1, PLA2G4E, SERPINE1, BSN, VEGFA, AKAP5, ITGAM, RAB5A, PREPL, EGF, CASP3, TBC1D20, ARHGAP44, NF2, RABEP1, PPT1, RAB26, STXBP3, GRIPAP1, ATP13A2,
SORL1, CSK, FGR, CPLX3, SYT13, SLC4A8, PRKCB, POPDC1, LOC100687983, SDC1, RAB3A, ADORA3, RAP1A, SYT4, LDLRAP1, HIP1, ARAP1, RNF216, LGI3, ABHD17A, HGS, CASK, TBC1D5, ARRB2, RIMS2,
ZNRF1, SYT3, STXBP1, NEU3, NECAB2, C3, ARHGAP8, SHISA5, IL1RAPL1, ANKRD13A, MAGI2, DVL1, A0A8I3Q5I0, EXPH5, DNAJC13, PTPN23, HAP1, SPI1, RAB37, VPS4A, PKDCC, RUFY4, USH1G, PROM2, EIPR1,
DOC2A, F2RL1, RAC2, ARHGAP1, CADPS, PDPK1, ZNRF2, SPHK2, PLA2G3, B2M, RAB27A, CCR2, APOC2, RIMS4, SH3TC2, CD63, FLOT1, ANXA2, CBL, PRKCG, SYN1, DENND10, INPP5F, EHD1, FGG,
TPCN2, IQSEC3, BMP2K

GO term: regulation of vesicle-mediated transport
Any process that modulates the rate, frequency, or extent of vesicle-mediated transport, the directed movement of substances, either within a vesicle or in the vesicle membrane, into, out of or within a cell.
Identifier: GO:0060627
Parent terms: is a regulation of cellular process; is a regulation of transport
Regulates: regulates vesicle-mediated transport
Child terms with annotated genes: regulation of exocytosis (95); regulation of vesicle fusion (22); regulation of Golgi to plasma membrane protein transport (7); regulation of receptor-mediated endocytosis (56); regulation of ER to Golgi vesicle-mediated transport (8); regulation of synaptic vesicle cycle (9); regulation of retrograde transport, endosome to Golgi (2); regulation of retrograde vesicle-mediated transport, Golgi to ER (2); regulation of early endosome to late endosome transport (9); regulation of endocytic recycling (17); regulation of caveolin-mediated endocytosis (3)
